Organism: Danio rerio
Source: FishEnrichr library GO Biological Process GeneRIF
Set type: genes linked to the term through PubMed papers that mention both

Genes (14):
- chrd (chordin)
- etsrp (ETS1-related protein)
- fgf24 (fibroblast growth factor 24)
- fgf3 (fibroblast growth factor 3)
- fgfrl1a (fibroblast growth factor receptor like 1a)
- fgfrl1b (fibroblast growth factor receptor like 1b)
- foxc1a (forkhead box C1a)
- foxc1b (forkhead box C1b)
- fsta (follistatin a)
- hand2 (heart and neural crest derivatives expressed 2)
- nanog (nanog homeobox)
- nkx3-2 (NK3 homeobox 2)
- nog1 (noggin 1)
- pou5f3 (POU domain, class 5, transcription factor 3)

Gene list: pattern specification process (GO:0007389)
